# Immunoglobulins (IG)

Organism: Homo sapiens
Source: HGNC gene groups

Immunoglobulins (IG) or antibodies are antigen receptors of the B cells of the adaptive immune response, acquired by jawed vertebrates (or gnathostomata) more than 450 million years ago and found in all extant jawed vertebrate species from fishes to humans. IG are anchored in the membrane of a B cell as part of a signaling B cell receptor (BcR = membrane IG+CD79) or are secreted by plasmocytes. IG recognize antigens in their native (unprocessed) form. IG are made of two identical heavy (H) chains and two identical light (kappa or lambda) chains, encoded by genes located in three major loci: the IG heavy (IGH) locus at 14q32.33, IG kappa (IGK) locus at 2p11.2 and IG lambda (IGL) locus at 22q11.2. Genes outside of these major loci are orphons. There are four IG gene types, variable (V), diversity (D) (only for IGH), joining (J) and constant (C) genes which contribute to the IG chain synthesis. The variable domain at the N-terminal end of each IG chain results from a V-(D)-J rearrangement whereas the remaining of the chain, or constant region, is encoded by a C gene. The combinatorial and junctional diversity together with IG somatic hypermutations create a huge diversity of 1012 specific IG per individual, the limiting factor being only the number of B cells that an organism is genetically programmed to prod References: PMID:24600447.

Immunoglobulin heavy (IGH) (226):
IGH, IGHA1, IGHA2, IGHD, IGHD1-1, IGHD1-14, IGHD1-20, IGHD1-26, IGHD1-7, IGHD1OR15-1A, IGHD1OR15-1B, IGHD2-15, IGHD2-2, IGHD2-21, IGHD2-8, IGHD2OR15-2A, IGHD2OR15-2B, IGHD3-10, IGHD3-16, IGHD3-22, IGHD3-3, IGHD3-9, IGHD3OR15-3A, IGHD3OR15-3B, IGHD4-11,
IGHD4-17, IGHD4-23, IGHD4-4, IGHD4OR15-4A, IGHD4OR15-4B, IGHD5-12, IGHD5-18, IGHD5-24, IGHD5-5, IGHD5OR15-5A, IGHD5OR15-5B, IGHD6-13, IGHD6-19, IGHD6-25, IGHD6-6, IGHD7-27, IGHE, IGHEP1, IGHEP2, IGHG1, IGHG2, IGHG3, IGHG4, IGHGP, IGHJ1,
IGHJ1P, IGHJ2, IGHJ2P, IGHJ3, IGHJ3P, IGHJ4, IGHJ5, IGHJ6, IGHM, IGHV1-12, IGHV1-14, IGHV1-17, IGHV1-18, IGHV1-2, IGHV1-24, IGHV1-3, IGHV1-38-4, IGHV1-45, IGHV1-46, IGHV1-58, IGHV1-67, IGHV1-68, IGHV1-69, IGHV1-69-2, IGHV1-69D,
IGHV1-8, IGHV1OR15-1, IGHV1OR15-2, IGHV1OR15-3, IGHV1OR15-4, IGHV1OR15-5, IGHV1OR15-6, IGHV1OR15-9, IGHV1OR16-1, IGHV1OR16-2, IGHV1OR16-3, IGHV1OR16-4, IGHV1OR21-1, IGHV2-10, IGHV2-26, IGHV2-5, IGHV2-70, IGHV2-70D, IGHV2OR16-5, IGHV3-11, IGHV3-13, IGHV3-15, IGHV3-16, IGHV3-19, IGHV3-20,
IGHV3-21, IGHV3-22, IGHV3-23, IGHV3-25, IGHV3-29, IGHV3-30, IGHV3-30-2, IGHV3-30-3, IGHV3-30-5, IGHV3-32, IGHV3-33, IGHV3-33-2, IGHV3-35, IGHV3-36, IGHV3-37, IGHV3-38, IGHV3-38-3, IGHV3-41, IGHV3-42, IGHV3-43, IGHV3-43D, IGHV3-47, IGHV3-48, IGHV3-49, IGHV3-50,
IGHV3-52, IGHV3-53, IGHV3-54, IGHV3-57, IGHV3-6, IGHV3-60, IGHV3-62, IGHV3-63, IGHV3-64, IGHV3-64D, IGHV3-65, IGHV3-66, IGHV3-69-1, IGHV3-7, IGHV3-71, IGHV3-72, IGHV3-73, IGHV3-74, IGHV3-75, IGHV3-76, IGHV3-79, IGHV3-9, IGHV3OR15-7, IGHV3OR16-10, IGHV3OR16-11,
IGHV3OR16-12, IGHV3OR16-13, IGHV3OR16-14, IGHV3OR16-15, IGHV3OR16-16, IGHV3OR16-17, IGHV3OR16-6, IGHV3OR16-7, IGHV3OR16-8, IGHV3OR16-9, IGHV4-28, IGHV4-30-1, IGHV4-30-2, IGHV4-30-4, IGHV4-31, IGHV4-34, IGHV4-38-2, IGHV4-39, IGHV4-4, IGHV4-55, IGHV4-59, IGHV4-61, IGHV4-80, IGHV4OR15-8, IGHV5-10-1,
IGHV5-51, IGHV5-78, IGHV6-1, IGHV7-27, IGHV7-34-1, IGHV7-4-1, IGHV7-40, IGHV7-56, IGHV7-81, IGHV8-51-1, IGHVII-1-1, IGHVII-15-1, IGHVII-20-1, IGHVII-22-1, IGHVII-26-2, IGHVII-28-1, IGHVII-30-1, IGHVII-30-21, IGHVII-31-1, IGHVII-33-1, IGHVII-40-1, IGHVII-43-1, IGHVII-44-2, IGHVII-46-1, IGHVII-49-1,
IGHVII-51-2, IGHVII-53-1, IGHVII-60-1, IGHVII-62-1, IGHVII-65-1, IGHVII-67-1, IGHVII-74-1, IGHVII-78-1, IGHVIII-11-1, IGHVIII-13-1, IGHVIII-16-1, IGHVIII-2-1, IGHVIII-22-2, IGHVIII-25-1, IGHVIII-26-1, IGHVIII-38-1, IGHVIII-44, IGHVIII-47-1, IGHVIII-5-1, IGHVIII-5-2, IGHVIII-67-2, IGHVIII-67-3, IGHVIII-67-4, IGHVIII-76-1, IGHVIII-82,
IGHVIV-44-1

Immunoglobulin kappa (IGK) (115):
IGK IGKC IGKJ1 IGKJ2 IGKJ3 IGKJ4 IGKJ5 IGKV1-12 IGKV1-13 IGKV1-16 IGKV1-17 IGKV1-22 IGKV1-27 IGKV1-32 IGKV1-33 IGKV1-35 IGKV1-37 IGKV1-39 IGKV1-5 IGKV1-6 IGKV1-8 IGKV1-9 IGKV1D-12 IGKV1D-13 IGKV1D-16
IGKV1D-17 IGKV1D-22 IGKV1D-27 IGKV1D-32 IGKV1D-33 IGKV1D-35 IGKV1D-37 IGKV1D-39 IGKV1D-42 IGKV1D-43 IGKV1D-8 IGKV1OR-2 IGKV1OR-3 IGKV1OR-4 IGKV1OR1-1 IGKV1OR10-1 IGKV1OR15-118 IGKV1OR2-0 IGKV1OR2-1 IGKV1OR2-108 IGKV1OR2-11 IGKV1OR2-118 IGKV1OR2-2 IGKV1OR2-3 IGKV1OR2-6
IGKV1OR2-9 IGKV1OR22-1 IGKV1OR22-5 IGKV1OR9-1 IGKV1OR9-2 IGKV1ORY-1 IGKV2-10 IGKV2-14 IGKV2-18 IGKV2-19 IGKV2-23 IGKV2-24 IGKV2-26 IGKV2-28 IGKV2-29 IGKV2-30 IGKV2-36 IGKV2-38 IGKV2-4 IGKV2-40 IGKV2D-10 IGKV2D-14 IGKV2D-18 IGKV2D-19 IGKV2D-23
IGKV2D-24 IGKV2D-26 IGKV2D-28 IGKV2D-29 IGKV2D-30 IGKV2D-36 IGKV2D-38 IGKV2D-40 IGKV2OR2-1 IGKV2OR2-10 IGKV2OR2-2 IGKV2OR2-4 IGKV2OR2-7 IGKV2OR2-7D IGKV2OR2-8 IGKV2OR22-3 IGKV2OR22-4 IGKV3-11 IGKV3-15 IGKV3-20 IGKV3-25 IGKV3-31 IGKV3-34 IGKV3-7 IGKV3D-11
IGKV3D-15 IGKV3D-20 IGKV3D-25 IGKV3D-31 IGKV3D-34 IGKV3D-7 IGKV3OR2-268 IGKV3OR2-5 IGKV3OR22-2 IGKV4-1 IGKV5-2 IGKV6-21 IGKV6D-21 IGKV6D-41 IGKV7-3

Immunoglobulin lambda (IGL) (95):
IGLVI-38 IGLV3-9 IGLV2-8 IGLVVI-22-1 IGLVIVOR22-2 IGLV1-47 IGLJ5 IGLV3-15 IGLV3-21 IGLV1-40 IGLVV-58 IGLJ7 IGLC6 IGLV3-22 IGLV3-12 IGLV3-19 IGLV3-1 IGLVVII-41-1 IGLV5-37 IGLV3-29 IGLV3-24 IGLVI-56 IGLV3-7 IGLV7-43 IGLV3-16
IGL IGLV3-2 IGLV5-48 IGLC3 IGLJ4 IGLV3-6 IGLV8OR8-1 IGLV6-57 IGLC2 IGLVIVOR22-1 IGLV3-27 IGLV4-69 IGLV2-34 IGLV2-28 IGLVIV-64 IGLV3-30 IGLV5-52 IGLCOR22-2 IGLV1-50 IGLV1-62 IGLV2-23 IGLVIV-65 IGLV2-18 IGLV3-31 IGLV3-13
IGLVI-20 IGLV11-55 IGLV1-44 IGLVIV-59 IGLV10-54 IGLV2-14 IGLC7 IGLV3-32 IGLV7-46 IGLV2-33 IGLJ1 IGLJ6 IGLV1-36 IGLV4-60 IGLCOR22-1 IGLJCOR18 IGLVI-63 IGLV5-45 IGLVI-42 IGLC5 IGLV7-35 IGLJ3 IGLV5-39 IGLVV-66 IGLVVI-25-1
IGLV3-4 IGLVIV-66-1 IGLV1-51 IGLV1-41 IGLV10-67 IGLV4-3 IGLJ2 IGLC4 IGLV3-10 IGLV9-49 IGLV3-25 IGLV3-26 IGLVI-70 IGLVI-68 IGLV2-5 IGLV8-61 IGLC1 IGLV3-17 IGLV2-11 IGLVIV-53

Identifier: HGNC group 348
Child terms with annotated genes: Immunoglobulin heavy (IGH) (226); Immunoglobulin kappa (IGK) (115); Immunoglobulin lambda (IGL) (95)
